Set: Positive Regulation of Endothelial Cell Apoptotic Process (GO:2000353)
Species: Homo sapiens
Database: Enrichr library GO Biological Process 2026
Set type: genes annotated to a Gene Ontology biological process
Resource: http://www.geneontology.org/

Genes (19):
AKR1C3, CCL2, CD160, CD40, CD40LG, ECSCR, F3, FASLG, GPER1, HLA-G, ITGA4, NGFR, PDCD4, PLCG1, PRKCI, RGCC, TGFB1, THBS1, XBP1
